Gene list: Mouse 289 CA1
Species: Mus musculus
Database: Enrichr library Allen Brain Atlas 10x scRNA 2021
Set type: marker genes of a cell type
Resource: https://portal.brain-map.org/

Up-regulated or higher (63):
Gsdme Sycp3 Epn2 Mdga1 Chpt1 Kdm4b Rab8b Upf2 Zmym1 Ppp4r4 Lsm8 Ar Gm10754 Kcnc3 Lmo1 Pole4 Ror1 Tbc1d1 Ssr3 Lurap1l Dcakd Camkk1 Lrrn2 Mindy3 Ddhd2
Tfdp2 Abracl Cys1 Sh3bp5 A330102I10Rik Ksr1 Rtraf Rab11fip3 Sipa1l3 Gm44151 Stim2 Sowaha Lefty1 Shisa7 Snd1 Ccng2 Brd9 Faah Slit1 Matn2 Arhgap12 Dtnbp1 Wscd2 Susd6 Arhgef25
Ap1ar Bcr Eif3e Fam220a Sh3rf1 Ca11 Runx2 Cyfip1 Doc2b Prr14l Sptb Ccdc85b Camta2

Down-regulated or lower (24):
Aplp2 Arhgap26 Cacng2 Clstn3 Dnm3 Dzank1 Edil3 Efr3b Elavl4 Epb41l1 Farp1 Gria4 Hecw1 Hecw2 Mctp1 Mef2c Ncald Nmnat2 Plekhb2 Rims2 Slc38a1 Slc6a17 Stmn1 Tulp4
